# Hyperplasia

Organism: Homo sapiens
Source: Comparative Toxicogenomics Database

Marker or mechanism genes (26):
- A: PMID 32937126
- AKT1 (AKT serine/threonine kinase 1): PMID 20530298
- BRD4 (bromodomain containing 4): PMID 25242322
- CCND1 (cyclin D1): PMID 12151359, 21541686
- COL2A1 (collagen type II alpha 1 chain): PMID 25481498
- GLP1R (glucagon like peptide 1 receptor): PMID 23471186
- HIF1A (hypoxia inducible factor 1 subunit alpha): PMID 20526721
- HSPB1 (heat shock protein family B (small) member 1): PMID 20864298
- IL13 (interleukin 13): PMID 19342650
- IL9 (interleukin 9): PMID 19342650
- KDM1A (lysine demethylase 1A): PMID 22493729
- LDLR (low density lipoprotein receptor): PMID 9207284
- LEP (leptin): PMID 27712037
- MAPK6 (mitogen-activated protein kinase 6): PMID 22561872
- MAT1A (methionine adenosyltransferase 1A): PMID 12060674
- MIR340 (microRNA 340): PMID 25926378
- MMP9 (matrix metallopeptidase 9): PMID 15728660
- MYCN (MYCN proto-oncogene, bHLH transcription factor): PMID 25174395
- OGG1 (8-oxoguanine DNA glycosylase): PMID 19336973
- OVAAL (ovarian adenocarcinoma amplified long non-coding RNA): PMID 28529457
- PIK3CA (phosphatidylinositol-4,5-bisphosphate 3-kinase catalytic subunit alpha): PMID 22729222
- PRG4 (proteoglycan 4): PMID 10545950
- PTGS2 (prostaglandin-endoperoxide synthase 2): PMID 12151359, 17093206, 22561872
- TCF7L2 (transcription factor 7 like 2): PMID 21383188
- TGFB1 (transforming growth factor beta 1): PMID 20172950
- ZFP36 (ZFP36 zinc finger CCCH-type): PMID 15944294

Therapeutic target genes (5):
- HMOX1 (heme oxygenase 1): PMID 19234301
- KCNK1 (potassium two pore domain channel subfamily K member 1): PMID 23291559
- NFE2L2 (NFE2 like bZIP transcription factor 2): PMID 19234301
- RLN3 (relaxin 3): PMID 16112403
- TRPV3 (transient receptor potential cation channel subfamily V member 3): PMID 32535744

Identifier: MESH:D006965
